microRNA set: GO0007006 mitochondrial membrane organization
Species: Mus musculus
Database: miEAA, miRWalk GO mature

microRNAs (2):
- mmu-miR-124-3p
- mmu-miR-324-3p
